Organism: Homo sapiens
Source: Human Phenotype Ontology gene annotations

Genes with this phenotype in their diseases (39):
- AMER1 (APC membrane recruitment protein 1): osteopathia striata with cranial sclerosis (OMIM:300373)
- BCL11B (BCL11 transcription factor B): immunodeficiency 49 (OMIM:617237, 1/1)
- C2CD3 (C2 domain containing 3 centriole elongation regulator): orofaciodigital syndrome type 14 (OMIM:615948)
- CEP120 (centrosomal protein 120): short-rib thoracic dysplasia 13 with or without polydactyly (OMIM:616300)
- CHD6 (chromodomain helicase DNA binding protein 6): Hallermann-Streiff syndrome (ORPHA:2108, frequent)
- CILK1 (ciliogenesis associated kinase 1): endocrine-cerebro-osteodysplasia syndrome (OMIM:612651)
- CREBBP (CREB binding lysine acetyltransferase): Rubinstein-Taybi syndrome due to 16p13.3 microdeletion (ORPHA:353281, very rare); Rubinstein-Taybi syndrome due to CREBBP mutations (ORPHA:353277, very rare)
- DPH1 (diphthamide biosynthesis 1): developmental delay with short stature, dysmorphic facial features, and sparse hair 1 (OMIM:616901, 1/8)
- DSP (desmoplakin): Lethal acantholytic erosive disorder (ORPHA:158687, frequent); lethal acantholytic epidermolysis bullosa (OMIM:609638, 1/1)
- EHMT1 (euchromatic histone lysine methyltransferase 1): Kleefstra syndrome due to a point mutation (ORPHA:261652, very rare); Kleefstra syndrome 1 (OMIM:610253, occasional)
- EP300 (EP300 lysine acetyltransferase): Rubinstein-Taybi syndrome due to EP300 haploinsufficiency (ORPHA:353284, very rare)
- EVC (EvC ciliary complex subunit 1): Ellis-van Creveld syndrome (OMIM:225500)
- EVC2 (EvC ciliary complex subunit 2): Ellis-van Creveld syndrome (OMIM:225500)
- FAM20C (FAM20C golgi associated secretory pathway kinase): lethal osteosclerotic bone dysplasia (OMIM:259775, occasional)
- FGFR2 (fibroblast growth factor receptor 2): bent bone dysplasia syndrome 1 (OMIM:614592, 1/3); Beare-Stevenson cutis gyrata syndrome (OMIM:123790, 1/1); FGFR2-related bent bone dysplasia (ORPHA:313855, very frequent)
- FLNA (filamin A): Neuronal intestinal pseudoobstruction (ORPHA:99811, very frequent)
- GLI3 (GLI family zinc finger 3): Pallister-Hall syndrome (ORPHA:672, frequent); Pallister-Hall syndrome (OMIM:146510, occasional)
- GTF2H5 (general transcription factor IIH subunit 5): trichothiodystrophy 3, photosensitive (OMIM:616395, 1/1)
- INTU (inturned planar cell polarity protein): short-rib thoracic dysplasia 20 with polydactyly (OMIM:617925, 1/2)
- JUP (junction plakoglobin): Lethal acantholytic erosive disorder (ORPHA:158687, frequent)
- KDF1 (keratinocyte differentiation factor 1): ectodermal dysplasia 12, hypohidrotic/hair/tooth/nail type (OMIM:617337, 1/6)
- KDM6A (lysine demethylase 6A): Kabuki syndrome 2 (OMIM:300867, 7/45)
- KMT2C (lysine methyltransferase 2C): Kleefstra syndrome due to a point mutation (ORPHA:261652, very rare)
- KMT2D (lysine methyltransferase 2D): choanal atresia-athelia-hypothyroidism-delayed puberty-short stature syndrome (OMIM:620186, 1/9)
- KRT16 (keratin 16): Pachyonychia congenita (ORPHA:2309, occasional)
- KRT17 (keratin 17): pachyonychia congenita 2 (OMIM:167210, 1/4); Pachyonychia congenita (ORPHA:2309, occasional)
- KRT6A (keratin 6A): Pachyonychia congenita (ORPHA:2309, occasional)
- KRT6B (keratin 6B): pachyonychia congenita 2 (OMIM:167210, 1/4); Pachyonychia congenita (ORPHA:2309, occasional)
- LMNA (lamin A/C): Restrictive dermopathy (ORPHA:1662, occasional)
- MID1 (midline 1): Opitz GBBB syndrome (ORPHA:2745, very rare)
- MKS1 (MKS transition zone complex subunit 1): Meckel syndrome, type 1 (OMIM:249000)
- NEK1 (NIMA related kinase 1): Orofaciodigital syndrome type 2 (ORPHA:2751, very rare)
- POLR3A (RNA polymerase III subunit A): Wiedemann-Rautenstrauch syndrome (OMIM:264090, 7/7); Wiedemann-Rautenstrauch syndrome (ORPHA:3455, very frequent)
- POLR3B (RNA polymerase III subunit B): leukodystrophy, hypomyelinating, 8, with or without oligodontia and/or hypogonadotropic hypogonadism (OMIM:614381, 2/3)
- PTH1R (parathyroid hormone 1 receptor): Blomstrand lethal chondrodysplasia (ORPHA:50945, frequent)
- SPECC1L (sperm antigen with calponin homology and coiled-coil domains 1 like): Teebi hypertelorism syndrome 1 (OMIM:145420, 3/5)
- SUPT7L (SPT7 like, STAGA complex subunit gamma): FISCHER-ZIRNSAK PROGEROID SYNDROME (OMIM:621130, 1/1)
- VARS1 (valyl-tRNA synthetase 1): neurodevelopmental disorder with microcephaly, seizures, and cortical atrophy (OMIM:617802, 1/2)
- ZMPSTE24 (zinc metallopeptidase STE24): Restrictive dermopathy (ORPHA:1662, occasional); restrictive dermopathy 1 (OMIM:275210)

Genes in whose patients this phenotype was looked for and not seen (1):
- KRT17 : sebocystomatosis (OMIM:184500, 0/10)

Phenotype: Natal tooth
A tooth present at birth or erupting within the first month of life.
Identifier: HP:0000695
Synonyms: Born with teeth; Natal teeth; Neonatal teeth; Teeth present at birth
Parent terms: is a Advanced eruption of teeth
